Set: ADGRE3 IDG GPCR ARCHS4 coexpression
Species: Homo sapiens
Database: Enrichr library ARCHS4 IDG Coexp
Set type: genes whose expression correlates most with the named gene across public RNA-seq samples
Resource: http://amp.pharm.mssm.edu/archs4

Genes (299):
PLCB2, RP11-34P13.15, TRAPPC14, RP11-120K18.3, SIGLEC5, LILRA1, CD300LB, VASP, MX2, LCP2, WAS, LIMK2, ARHGAP45, SIGLEC10, FFAR2, SLC46A2, MPEG1, RGS19, PILRA, ARHGAP26, RP11-34P13.16, OXER1, PXN, NLRC4, TMEM71,
LILRA5, SIPA1, DHX34, SEC14L1, PSTPIP1, AC018755.18, ALPL, NBEAL2, STK40, TYROBP, FPR2, RIPOR2, MEGF9, RPS6KA1, RASSF2, AQP9, SMCHD1, LRP10, SPI1, TREM1, GPSM3, FGD3, LYST, OR52K3P, PIK3CD,
WIPF1, ABTB1, PTPRJ, GRK2, STAT5B, SLC12A6, TRANK1, SEMA4D, CLEC4E, CLEC4D, ITGAM, PLBD1, GRK6, CTD-3088G3.8, PROK2, TREML3P, RP4-669L17.8, TAGAP, JAML, SMAP2, NIBAN1, NFAM1, APOBEC3A, HK3, CTSS,
SIGLEC9, PPM1M, PTPN6, FYB1, SECTM1, AOAH, KCNE3, TLR8, HCK, RASSF3, LITAF, HCAR2, LILRB2, RARA, RGS2, CEACAM4, FCN1, MEFV, RASSF5, ARAP3, BST1, LYN, FGL2, STEAP4, APBB1IP,
LRRK2, HLA-A, FCGR3A, CDA, SLC11A1, MMP25, THEMIS2, TECPR2, GCA, PTPRC, SIRPB1, FPR1, ADGRE2, CR1, RNF166, PIK3R5, C19orf38, CYTH4, GIMAP8, ARHGAP25, FRAT1, LILRA2, GNAI2, SLC45A4, UNC13D,
AMPD2, ADGRE5, MXD1, HRH2, NCF1, C11orf21, GLT1D1, CYBC1, ARRB2, CSF2RB, C5AR1, ARAP1, NCF4, NCF1B, NHSL2, S1PR4, MSRB1, SAP25, TLR2, OGFRL1, FLOT2, IL17RA, FKBP8, NOD2, R3HDM4,
SLC6A6, FCGR3B, NCF2, STAT6, TLR1, STK10, PADI4, CYP4F3, CLEC7A, RASGRP4, RP1-229K20.5, NCF1C, IL6R, CPPED1, LSP1, SIGLEC14, HLA-C, ALOX5, FMNL1, PREX1, AKNA, CXCR2, CCDC88B, IGF2R, B3GNT8,
MCL1, TNFRSF1A, ITGB2, DPEP2, ZYX, ARHGAP30, CLEC12B, IGSF6, PPM1F, DOCK8, SH3BP2, TNFRSF1B, RGS14, APAF1, FAM157A, TLR4, LILRB3, LLNLF-173C4.2, VNN2, HLA-E, MAP3K3, ABCA7, RNF149, LILRA6, PHC2,
ADAM8, SHKBP1, YPEL3, ACSL1, SBNO2, SSH2, HBA2, ICAM3, TXNIP, ZDHHC18, LFNG, DOK3, MBOAT7, PLEKHG3, NAMPT, PLXNC1, BCL6, RESF1, SIRPB2, DENND3, LCP1, RNPEPL1, CSF3R, ZNF467, S100A9,
MYO1F, NLRP12, CDC42SE1, VSIR, LRCH4, MYD88, CHST15, CEACAM3, IMPDH1, ARHGAP9, SLC25A37, CFP, KDM6B, ADGRG3, SORL1, TMEM154, IL1R2, GMIP, BTN3A1, CSK, ZBTB7B, RP11-206L10.2, MGAM, LAPTM5, PHOSPHO1,
ATG16L2, PRMT2IP, IFITM2, LRRC25, PRKCD, MOB3A, STXBP2, C10orf105, FRAT2, OSCAR, HCLS1, CLEC12A, RP11-47G11.2, EVI2B, EFHD2, AGO4, ITM2B, ITGAX, ADGRE1, GLIPR2, DYSF, COTL1, HLA-B, SLC12A9, HCG27,
FGR, SELL, PTAFR, P2RY13, AP5B1, TBXAS1, CORO1A, NADK, TREML4, PPP1R18, TLR6, XPO6, SELPLG, CCR3, ARHGAP27, TCIRG1, VAV1, MNDA, AC138035.3, CD53, PBX2, CXCR1, NLRP6, LST1
